# pteridine-containing compound metabolic process

Organism: Drosophila melanogaster
Source: Gene Ontology annotations
Aspect: biological process
Evidence codes: IEA electronic annotation

The chemical reactions and pathways involving any compound containing pteridine (pyrazino(2,3-dipyrimidine)), e.g. pteroic acid, xanthopterin and folic acid.

Genes annotated directly (1):
- Dhpr (Dihydropteridine reductase): involved in, IEA

Further genes annotated to more specific terms (19):
l(3)72Dp CG8665 Pcd Fpgs1 Sptr l(3)72Dr Pu pr Fpgs2 Mthfs CG7560 Nmdmc DhpD se Shmt Dhfr pn pug CG12116

Identifier: GO:0042558
Synonyms: pteridine and derivative metabolic process; pteridine and derivative metabolism; pteridine-containing compound metabolism
Parent terms: is a metabolic process
Child terms with annotated genes: folic acid-containing compound metabolic process (12); pteridine metabolic process (4); pteridine-containing compound biosynthetic process (15); pteridine-containing compound catabolic process (1); tetrahydrobiopterin metabolic process (6); dihydropteridine metabolic process (1)
